# hsa-miR-3146

Organism: Homo sapiens
Source: Harmonizome dataset TargetScan Predicted Nonconserved microRNA Targets
Set type: microRNA
Association: target gene-microRNA associations predicted using nonconserved miRNA seed sequences
Measurement: association by computational motif search

Genes (254):
CDKN3, RARRES1, MNDA, CXCR6, ATP23, COL3A1, ABT1, FCRL1, SLC17A8, TMEM236, CNTN4, L3HYPDH, AP3B1, VEPH1, ATP6V1C1, FRS2, KIDINS220, COX6C, CLDN1, CENPK, IKZF3, ZNF10, BAG2, TRIM2, VAMP7,
DHX40, CTTNBP2NL, REPIN1, SMAD9, DSG1, REDIC1, ITPRID2, NEK9, CNKSR2, TXNDC16, BCKDHB, POLK, AZGP1, SOX30, USP53, ZSCAN23, NDUFA9, PRMT3, PABIR3, MYO5A, F9, WBP4, RUNDC1, LAMTOR3, EPHA3,
ARHGAP11A, FAM3A, NGLY1, CCDC170, CTHRC1, ZNF397, RUFY2, SLC5A12, ZC3H6, RHOT1, RCOR3, TSNAX, ENKUR, AKT3, NSG2, REEP5, LNPK, EXOG, CENPP, SLC22A7, KDM5D, SLC5A8, TCEA1, AMIGO2, ZNF624,
UGT8, GPR65, PALLD, NFATC2IP, UCHL5, ZNF528, C8orf34, RBP2, DTL, ZNF106, ZNF880, CNKSR3, MYEF2, TMEM237, ITGA6, UTP14C, ZNF333, EPM2A, PCNP, OTUB2, IKBKB, ANKRD33, BCL11A, YOD1, OCRL,
MAPRE2, ZNF254, SH3PXD2A, ZNF91, REST, PI15, STK4, TMTC4, GPR34, TBC1D15, HEPACAM, ADAT1, GPR158, SPATA31D4, C8orf44, RSRP1, NDUFAF1, YLPM1, KCNH2, PIWIL1, MDM4, BCHE, WDCP, USP44, PDP2,
STX12, NIBAN1, SLC35G1, MZT1, RBM11, GPD2, JCHAIN, TMCC3, PNPO, PABPC4L, HARBI1, CDC42EP4, DYNC2I1, ZNF470, MSX1, BTBD10, FAM3C, OLFM3, ANKIB1, ATXN7L3B, TBX18, EOMES, GJA5, KCNMA1, HYCC2,
COL4A4, P2RY1, ZNF557, SRRM4, DYNAP, MPL, ZFY, FBXO11, DUSP26, UPK1B, GCNT2, BDH2, RASAL2, POU5F2, LY6G5B, RGS13, COLGALT2, TJP2, CRTC2, BDKRB2, SLC25A4, PRRG4, TPP1, KHDRBS1, FBXL3,
CD36, LRIT3, ADH1B, DNAJC13, LHFPL1, CNOT7, FGD4, BTAF1, RNF11, CREBZF, LRRTM2, DNAH11, LANCL3, CDCP1, GLRA4, CCNO, OGA, NIFK, SUSD3, CA12, GALNTL6, NSD3, TWSG1, MTRNR2L5, BNIP3L,
EEF1AKMT2, CENPL, SPRY1, TLR5, UBXN4, EI24, NFYB, ZNF493, ZNF510, SLC6A14, RAPH1, CPPED1, MTDH, KBTBD6, ADAMTS2, OSBPL9, CNOT6, TANGO6, KMO, ECT2, TJP1, TTC4, OXGR1, STON1, STK17B,
TCP10L2, DPP10, LOC200726, CUL2, ANKRD44, KRT71, TSPYL1, MAGOHB, TCP10L3, SRD5A2, MX1, PEX19, SLC16A14, GFRA1, C14orf119, DCAF1, SCRN3, GNG12, ZCCHC10, HIGD1A, MTHFS, ACVRL1, ARPP21, PTPN9, MIMS1,
KCNC1, ST20-MTHFS, CRPPA, ZNF260

Link: http://www.targetscan.org/cgi-bin/targetscan/vert_70/targetscan.cgi?mirg=hsa-miR-3146
